Gene set: TG(22:2(13Z,16Z)/14:0/20:4(8Z,11Z,14Z,17Z))
Species: Homo sapiens
Database: Harmonizome dataset HMDB Metabolites of Enzymes
Link: http://www.hmdb.ca/metabolites/HMDB54346
Set type: metabolite
Association: protein-metabolite associations by manual literature curation
Measurement: association by literature curation

Genes (34):
- DGAT2 (diacylglycerol O-acyltransferase 2)
- PNLIP (pancreatic lipase)
- SLC27A1 (solute carrier family 27 member 1)
- CES1 (carboxylesterase 1)
- LIPF (lipase F, gastric type)
- PNLIPRP1 (pancreatic lipase related protein 1)
- APOA1 (apolipoprotein A1)
- APOE (apolipoprotein E)
- APOB (apolipoprotein B)
- LIPC (lipase C, hepatic type)
- LIPG (lipase G, endothelial type)
- MOGAT2 (monoacylglycerol O-acyltransferase 2)
- MOGAT3 (monoacylglycerol O-acyltransferase 3)
- PNPLA3 (patatin like domain 3, 1-acylglycerol-3-phosphate O-acyltransferase)
- P4HB (prolyl 4-hydroxylase subunit beta)
- LIPA (lipase A, lysosomal acid type)
- MOGAT1 (monoacylglycerol O-acyltransferase 1)
- LPL (lipoprotein lipase)
- CEL (carboxyl ester lipase)
- PNLIPRP2 (pancreatic lipase related protein 2 (gene/pseudogene))
- APOA5 (apolipoprotein A5)
- APOC3 (apolipoprotein C3)
- CPT1B (carnitine palmitoyltransferase 1B)
- CPT2 (carnitine palmitoyltransferase 2)
- PLB1 (phospholipase B1)
- MTTP (microsomal triglyceride transfer protein)
- PNPLA4 (patatin like domain 4, phospholipase and triacylglycerol lipase)
- DGAT1 (diacylglycerol O-acyltransferase 1)
- LIPE (lipase E, hormone sensitive type)
- MGLL (monoglyceride lipase)
- CD36 (CD36 molecule (CD36 blood group))
- APOA4 (apolipoprotein A4)
- CPT1A (carnitine palmitoyltransferase 1A)
- CETP (cholesteryl ester transfer protein)
